Curated Gene Ontology annotations of one organism
Evidence codes: ISS sequence or structural similarity

ATP hydrolysis activity (molecular function, GO:0016887)
- ACT2 (Actin-2): enables, ISS
- ACT1 (Actin-1): enables, ISS

Organism: Suillus bovinus
